# ZNF253 (zinc finger protein 253)

Organism: Homo sapiens
Source: ChEA3 tissue library, colon
Content: genes co-expressed with the factor in samples of this tissue

Co-expressed genes (300):
ZNF492, ENAM, LRRC2, ZNF93, ABCB5, PATE4, ZNF681, RP11-77H9.1, MYCBPAP, UQCRHL, ZNF813, CYP20A1, ATP8B5P, DMC1, CTD-3105H18.14, PHB1P11, LRRC36, MDS2, CTD-2194F4.2, PXMP4, CCDC38, RP11-814E24.3, ZPBP2, RGR, RP11-685B14.1,
ZNF578, GSTT4, PCDHA10, ZNF566, RP11-820K3.3, SLC36A3, OPRK1, CTC-543D15.1, RNF222, RD3, CDH18, PDILT, RP11-483G21.3, ZNF611, TERB1, SLC19A4P, RP5-961K14.2, RPL3P3, PMCHL2, TRAPPC2, FAM221B, POLN, DMAC2L, AMY1A, ZNF660,
CXADRP3, ZNF774, ASPA, ZNF529, TRMT9B, NACA4P, RP11-231P20.2, KRABD5, ZNF737, SPMIP5, NOX5, DHFR2, AC009961.2, ZNF480, ACTG1P9, WNT2B, VENTXP4, MLANA, LYRM7, PSMD10P2, SLC36A2, BBIP1, CFAP92, FAM47E, KIF6,
RHD, AC145141.1, ZNF829, KLF2P4, CCDC30, SLC9B1, ZNF333, EPS15P1, RBM23, CFAP299, ZNF766, ZNF527, CATSPER2, AKR1B15, SYNPO2L, MS4A2, ZNF599, CNR2, PDE11A, RP11-791G16.2, WHAMMP3, RP11-84H6.1, RPL23AP29, AC073310.4, MSANTD1,
MAGI2, SPATA31C1, ZNF383, RP11-606M12.1, RPL5P17, TSPAN10, ZNF382, CYP46A1, HSP90AA5P, KIAA2012, CEACAM22P, ZNF891, SIGLEC15, GPR26, PDCD6IPP2, UNC80, ZFP82, RPL7AP71, ZNF850, SLC7A14, EYS, NPAP1, COX18, ARL5C, TPRXL,
ZNF470, ZNF605, FRMPD3, BSND, ZNF430, DNAJB7, EFCAB3, TMEM213, PLEKHA5, LCTL, CFAP251, SCRG1, ZNF426, TECRL, ZNF101, KIAA1210, FAM74A4, ZNF726, ATP1B4, RPSAP21, SLC30A4, BP-21201H5.1, RP11-350D17.3, B3GAT2, EFCAB12,
WBP2NL, KIR3DX1, FAM153A, CTC-539A10.7, HYAL4, ZNF675, HTN3, RPS3AP53, PLEKHD1, SLC1A6, CYP4F8, ZFP14, TMPRSS11B, EFCAB10, CACNG8, PCDHB16, NANOG, ANKRD20A19P, ZNF791, RPS4XP5, AC005176.2, CTC-281F24.3, SPACA3, RP11-809N15.3, POU5F2,
GTF2IP11, PRAMEF19, RPS6P20, CYB5R5, PGBD4, PCDHGA8, AC063976.7, PSMA3P1, ZNF835, OR52P1, NNT, GPR82, SNTN, CYP27C1, CYP3A43, ZCWPW2, KCNMB3, LDHAL6CP, RP11-74M13.4, ZNF723, RP11-169L17.3, AC005281.1, POU5F1B, GAPDHP73, CTD-2554C21.2,
ZNF559, CYP1A2, NEGR1, PPP5D1P, WDR17, RP5-1000K24.2, ZNF626, MYOZ3, ARHGAP28, GBP6, NPFFR1, C2orf92, NIFKP4, FRK, GDF5-AS1, WHAMMP2, RP11-1016B18.1, ZNF506, AL049794.1, SSTR2, CCDC122, SPATA6L, SLC25A45, RPSAP42, FAM153CP,
AOX2P, BTBD8, ANKRD45, GALR1, APELA, KLRD1, LCLAT1, RPL29P25, ODAD1, PIGB, SPTLC3, GLRA3, KLF8, TMEM116, SLC26A8, FGF13, RP11-624J6.2, TMEM106B, ZNF486, SERPINB10, USP9YP3, RPL23AP31, PGBD2, LINC00933, CCDC144A,
ZNF562, CFAP74, FLG2, SFT2D3, RP11-307A17.2, PRND, KCNA7, RP11-455G16.1, SRSF12, DYNAP, VWA5B1, STRC, TMEM78, PKD1L2, FOXP1, SLIRP-OT1, MARVELD2, RP11-762H8.2, RPL21P4, SVOP, PAAF1, TTC39B, EIF3EP1, TPTE2P2, FAM227A,
AC073551.1, POTEG, IL23R, AC083899.1, AC074141.3, TSPYL3, C3orf62, CCL16, CFAP221, SLFN12L, AP006285.1, AP006285.2, ZNF85, RPL18AP15, AL023806.1, KCNB1, KYNU, FAM186A, MAP3K13, OLAH, ZNF493, RP11-354K4.1, RP11-386I23.1, FAAP24, CA6
